microRNA set: ZC3H7B
Species: Homo sapiens
Database: miEAA, NPInter mature

microRNAs (3):
hsa-miR-193b-3p, hsa-miR-877-3p, hsa-miR-106b-3p
